# Elevated circulating thyroid-stimulating hormone concentration

Organism: Homo sapiens
Source: Human Phenotype Ontology gene annotations

Increased concentration of thyroid-stimulating hormone (TSH) in the blood circulation.

Genes with this phenotype in their diseases (33):
- AIRE (autoimmune regulator): autoimmune polyendocrine syndrome type 1 (OMIM:240300, 3/13)
- ALMS1 (ALMS1 centrosome and basal body associated protein): Alström syndrome (ORPHA:64, occasional)
- CDH23 (cadherin related 23): TSH-secreting pituitary adenoma (ORPHA:91347, very frequent)
- CDK4 (cyclin dependent kinase 4): primary autosomal recessive microcephaly 31 (OMIM:621507, 3/5)
- DCAF17 (DDB1 and CUL4 associated factor 17): Woodhouse-Sakati syndrome (OMIM:241080)
- DUOX2 (dual oxidase 2): Familial thyroid dyshormonogenesis (ORPHA:95716, very frequent); Genetic transient congenital hypothyroidism (ORPHA:226316, frequent)
- DUOXA2 (dual oxidase maturation factor 2): Familial thyroid dyshormonogenesis (ORPHA:95716, very frequent)
- FOXE1 (forkhead box E1): Bamforth-Lazarus syndrome (OMIM:241850, 2/2)
- GeneID:136932118: congenital nongoitrous hypothyroidism 3 (OMIM:609893, 95/95)
- GLIS3 (GLIS family zinc finger 3): neonatal diabetes mellitus with congenital hypothyroidism (OMIM:610199, 6/6)
- GNAS (GNAS complex locus): pseudohypoparathyroidism type 1C (OMIM:612462, 6/6)
- IYD (iodotyrosine deiodinase): Familial thyroid dyshormonogenesis (ORPHA:95716, very frequent)
- MRPS7 (mitochondrial ribosomal protein S7): combined oxidative phosphorylation deficiency 34 (OMIM:617872, 1/2)
- NKX2-1 (NK2 homeobox 1): Brain-lung-thyroid syndrome (ORPHA:209905, occasional); brain-lung-thyroid syndrome (OMIM:610978, 3/3)
- NKX2-5 (NK2 homeobox 5): Thyroid ectopia (ORPHA:95712, very frequent); hypothyroidism, congenital, nongoitrous, 5 (OMIM:225250, 4/4)
- PAX8 (paired box 8): Thyroid ectopia (ORPHA:95712, very frequent); hypothyroidism, congenital, nongoitrous, 2 (OMIM:218700, 4/4)
- PDGFRB (platelet derived growth factor receptor beta): acroosteolysis-keloid-like lesions-premature aging syndrome (OMIM:601812)
- PLVAP (plasmalemma vesicle associated protein): diarrhea 10, protein-losing enteropathy type (OMIM:618183, 1/1)
- PMM2 (phosphomannomutase 2): PMM2-CDG (ORPHA:79318, occasional)
- PRKAR1A (protein kinase cAMP-dependent type I regulatory subunit alpha): Acrodysostosis 1 with or without hormone resistance (OMIM:101800, 6/8)
- PSMB8 (proteasome 20S subunit beta 8): proteasome-associated autoinflammatory syndrome 1 (OMIM:256040, 2/9)
- SECISBP2 (SECIS binding protein 2): Short stature-delayed bone age due to thyroid hormone metabolism deficiency (ORPHA:171706, frequent); thyroid hormone metabolism, abnormal 1 (OMIM:609698, 4/4)
- SLC16A2 (solute carrier family 16 member 2): Allan-Herndon-Dudley syndrome (OMIM:300523)
- SLC25A36 (solute carrier family 25 member 36): hyperinsulinemic hypoglycemia, familial, 8 (OMIM:620211, 1/1)
- SLC35A2 (solute carrier family 35 member A2): SLC35A2-CDG (ORPHA:356961, very rare)
- SLC5A5 (solute carrier family 5 member 5): Familial thyroid dyshormonogenesis (ORPHA:95716, very frequent)
- SMARCAL1 (SNF2 related chromatin remodeling annealing helicase 1): Schimke immuno-osseous dysplasia (OMIM:242900)
- SMC5 (structural maintenance of chromosomes 5): Atelis syndrome 2 (OMIM:620185, 2/4)
- TG (thyroglobulin): Familial thyroid dyshormonogenesis (ORPHA:95716, very frequent); thyroid dyshormonogenesis 3 (OMIM:274700, 4/4)
- THRB (thyroid hormone receptor beta): selective pituitary thyroid hormone resistance (OMIM:145650); thyroid hormone resistance, generalized, autosomal recessive (OMIM:274300, 1/2)
- TPO (thyroid peroxidase): Familial thyroid dyshormonogenesis (ORPHA:95716, very frequent)
- TRHR (thyrotropin releasing hormone receptor): Resistance to thyrotropin-releasing hormone syndrome (ORPHA:99832)
- TSHR (thyroid stimulating hormone receptor): hypothyroidism due to TSH receptor mutations (OMIM:275200, 3/3); Hypothyroidism due to TSH receptor mutations (ORPHA:90673, very frequent)

Identifier: HP:0002925
Synonyms: Elevated thyroid stimulating hormone; Elevated thyroid stimulating hormone levels; High TSH; Increased serum thyroid-stimulating hormone; Increased thyroid-stimulating hormone; Increased thyroid-stimulating hormone level
Parent terms: is a Abnormal circulating thyroid-stimulating hormone concentration
